positive regulation of cristae formation
Xenopus tropicalis, Gene Ontology annotations

Any process that activates or increases the frequency, rate or extent of cristae formation.

Identifier: GO:1903852
Synonyms: up regulation of cristae formation; up-regulation of cristae formation; upregulation of cristae formation
Parent terms: is a positive regulation of organelle organization; is a regulation of cristae formation
Regulates: positively regulates cristae formation
Aspect: biological process
Evidence codes: IEA electronic annotation; ISS sequence or structural similarity

Genes annotated directly (1):
- micu1 (mitochondrial calcium uptake 1): acts upstream of or within, ISS; IEA
